Organism: Drosophila melanogaster
Source: FlyEnrichr library GO Biological Process GeneRIF Predicted zscore
Set type: genes predicted for the term from their co-expression with genes already linked to it

Genes (85):
- Wnt5 (Wnt oncogene analog 5)
- trn (tartan)
- CtBP (C-terminal Binding Protein)
- Ptp10D (Protein tyrosine phosphatase 10D)
- kkv (krotzkopf verkehrt)
- kug (kugelei)
- 18w (18 wheeler)
- Inx2 (Innexin 2)
- en (engrailed)
- Toll-7 (Toll-7)
- emc (extra macrochaetae)
- hbs (hibris)
- pyd (polychaetoid)
- mirr (mirror)
- Tollo (tollo)
- EcR (Ecdysone receptor)
- rols (rolling pebbles)
- esn (espinas)
- psq (pipsqueak)
- Fas3 (Fasciclin 3)
- Egfr (Epidermal growth factor receptor)
- mth (methuselah)
- PlexB (Plexin B)
- wg (wingless)
- pk (prickle)
- jing (jing)
- vari (varicose)
- Delta (delta)
- tkv (thickveins)
- uif (uninflatable)
- Cirl (Calcium-independent receptor for alpha-latrotoxin)
- fz (frizzled)
- Act5C (Actin 5C)
- Gli (Gliotactin)
- sano (serrano)
- bowl (brother of odd with entrails limited)
- N (Notch)
- exd (extradenticle)
- gukh (GUK-holder)
- ds (dachsous)
- mav (maverick)
- sdk (sidekick)
- sinu (sinuous)
- pzg (putzig)
- shg (shotgun)
- fz2 (frizzled 2)
- Cad99C (Cadherin 99C)
- Ser (Serrate)
- DIP2 (DISCO Interacting Protein 2)
- heph (hephaestus)
- ihog (interference hedgehog)
- wnd (wallenda)
- Nrx-IV (Neurexin IV)
- ogre (optic ganglion reduced)
- Ephrin (ephrin)
- Dlish (Dachs ligand with SH3s)
- Sema2b (Semaphorin 2b)
- sas (stranded at second)
- enok (enoki mushroom)
- disp (dispatched)
- ptc (patched)
- klar (klarsicht)
- Tnks (tankyrase)
- fng (fringe)
- Psi (P-element somatic inhibitor)
- DCP2 (Decapping protein 2)
- grh (grainy head)
- ft (fat)
- br (broad)
- Inx3 (Innexin 3)
- crb (crumbs)
- zip (zipper)
- ec (echinus)
- robo2 (roundabout 2)
- fj (four-jointed)
- ci (cubitus interruptus)
- numb (numb)
- Eph (Eph receptor tyrosine kinase)
- pod1 (pod1 coronin)
- ed (echinoid)
- dlp (dally-like)
- ck (crinkled)
- Dll (Distal-less)
- PlexA (Plexin A)
- drl (derailed)

Gene set: epithelium migration (GO:0090132)
